hsa-miR-5001-3p
Homo sapiens, DIANA-TarBase v9

Targets supported by HITS-CLIP (48):
ACACA, ACBD3, ACTB, AFF3, AGO2, AGPAT5, ANKRD52, CDC42SE1, CREBL2, DNAJB14, DOLPP1, DYNLL2, EI24, EIF3B, EIF4G1, ELK4, ENSG00000258674, EPRS1, ERLIN2, FBXO41, FLNB, GNB2, HSP90AA1, HYOU1, KLK4,
LIPH, MEX3A, MRFAP1L1, MZT2B, NDUFA13, PHLDB2, PIM1, PRR12, PSMB6, RAB21, RAPGEF5, RNF44, RPTOR, RXRB, SLC7A1, SPTBN1, TM9SF2, TRIB1, UBAP1, UTP18, WNK1, ZBTB7A, ZFHX3

Targets supported by qCLASH (2):
PABPC4, MALSU1
